GO term: positive regulation of pancreatic stellate cell proliferation
Species: Mus musculus
Database: Gene Ontology annotations
Description: Any process that activates or increases the frequency, rate or extent of pancreatic stellate cell proliferation.
Identifier: GO:2000231
Parent terms: is a positive regulation of fibroblast proliferation; is a regulation of pancreatic stellate cell proliferation
Regulates: positively regulates pancreatic stellate cell proliferation
Aspect: biological process
Evidence codes: ISO sequence orthology

Genes annotated directly (1):
- Il13 (interleukin 13): involved in, ISO
